GO term: hydroxyisourate hydrolase activity
Species: Candida tropicalis MYA-3404
Database: Gene Ontology annotations
Description: Catalysis of the reaction: 5-hydroxyisourate + H2O = 5-hydroxy-2-oxo-4-ureido-2,5-dihydro-1H-imidazole-5-carboxylate + H+.
Identifier: GO:0033971
Parent terms: is a hydrolase activity, acting on carbon-nitrogen (but not peptide) bonds, in cyclic amides
Aspect: molecular function
Evidence codes: IEA electronic annotation

Genes annotated directly (1):
- CTRG_01840 (uncharacterized protein): enables, IEA
